# steroid hormone mediated signaling pathway

Organism: Mus musculus
Source: miEAA, miRPathDB GO Biological process mature

microRNAs (13):
mmu-miR-23b-3p, mmu-miR-449c-5p, mmu-miR-34c-5p, mmu-miR-532-5p, mmu-miR-664-3p, mmu-miR-449a-5p, mmu-miR-503-5p, mmu-miR-135a-5p, mmu-miR-23a-3p, mmu-miR-135b-5p, mmu-miR-449b, mmu-miR-511-5p, mmu-miR-582-5p
